Organism: Dictyostelium discoideum
Source: Gene Ontology annotations
Aspect: biological process
Evidence codes: IBA biological aspect of ancestor; IEA electronic annotation; ISS sequence or structural similarity

Genes annotated directly (6):
- DDB_G0268060 (hypothetical protein): involved in, IEA
- DDB_G0268074 (hypothetical protein): involved in, IEA; IBA
- DDB_G0276663 (hypothetical protein): involved in, IBA
- DDB_G0286611 (RNA recognition motif-containing protein RRM): involved in, IEA
- ucpA (mitochondrial substrate carrier family protein): acts upstream of or within, ISS
- ucpC (mitochondrial 2-oxoglutarate/malate carrier protein): involved in, IBA

GO term: sulfate transmembrane transport
The directed movement of sulfate across a membrane.
Identifier: GO:1902358
Synonyms: sulphate transport
Parent terms: is a inorganic anion transport; is a transmembrane transport; is a sulfur compound transport
